BLVRA
Homo sapiens, Enrichr library BioPlex 2017

Set type: proteins that physically interact with the named protein or belong to its complex
Resource: http://bioplex.hms.harvard.edu/

Genes (11):
- DDHD2 (DDHD domain containing 2)
- DNASE1L2 (deoxyribonuclease 1 like 2)
- OSBPL6 (oxysterol binding protein like 6)
- P2RY12 (purinergic receptor P2Y12)
- PCYOX1 (prenylcysteine oxidase 1)
- RRAGB (Ras related GTP binding B)
- RTN4IP1 (reticulon 4 interacting protein 1)
- TBX20 (T-box transcription factor 20)
- THBS3 (thrombospondin 3)
- TLN1 (talin 1)
- WDR53 (WD repeat domain 53)
